GTPase inhibitor activity
Canis lupus familiaris, Gene Ontology annotations

Stops, prevents or reduces the activity of any enzyme that catalyzes the hydrolysis of GTP to GDP and orthophosphate.

Identifier: GO:0005095
Parent terms: is a enzyme inhibitor activity; is a GTPase regulator activity
Aspect: molecular function
Evidence codes: IBA biological aspect of ancestor; IEA electronic annotation; ISS sequence or structural similarity

Genes annotated directly (2):
- PDE6D (phosphodiesterase 6D): enables, ISS; IEA
- RTKN (rhotekin): enables, IBA; IEA
